microRNA set: lysosomal lumen
Species: Homo sapiens
Database: miEAA, miRPathDB GO Cellular component mature

microRNAs (1):
hsa-miR-941
